NR1H3
Homo sapiens, miEAA, miRTarBase mature

microRNAs (3):
hsa-miR-155-5p, hsa-miR-206, hsa-miR-613
